Organism: Homo sapiens
Source: Harmonizome dataset DGIdb Drug Targets 2026
Set type: drug
Association: protein-drug associations by data aggregation and curation
Measurement: association by data aggregation

Genes (25):
STMN1 XRCC1 RRM1 TUBA3D SMARCA4 APC TUB MTHFR TUBB BAX BRCA1 TUBB2B TUBA4A TUBA3E TUBA3C TUBA1B TUBB4A TUBB3 TUBA1C TUBB6 TUBB8 TUBB4B TUBA1A TUBB2A TUBB1

Set: VINORELBINE
A vinca alkaloid with a norvinblastine skeleton. (Chemical Entities of Biological Interest Ontology, CHEBI_480999)
Link: https://dgidb.org/results?searchType=drug&searchTerms=VINORELBINE
